Set: WP_SEROTONIN_AND_ANXIETY_RELATED_EVENTS
Species: Homo sapiens
Database: MSigDB 2026.2.Hs, WikiPathways
Description: Serotonin and anxiety related events
Exact source: WP3944

Members (14):
- PRKCB (protein kinase C beta)
- HTR1A (5-hydroxytryptamine receptor 1A)
- GRIN2D (glutamate ionotropic receptor NMDA type subunit 2D)
- PPP3CA (protein phosphatase 3 catalytic subunit alpha)
- CRHR1 (corticotropin releasing hormone receptor 1)
- ARC (activity regulated cytoskeleton associated protein)
- PLEK (pleckstrin)
- NLGN1 (neuroligin 1)
- HTR2C (5-hydroxytryptamine receptor 2C)
- LINC02210-CRHR1 (LINC02210-CRHR1 readthrough)
- CRH (corticotropin releasing hormone)
- HTR2A (5-hydroxytryptamine receptor 2A)
- FOS (Fos proto-oncogene, AP-1 transcription factor subunit)
- PLCD4 (phospholipase C delta 4)
